Ferroptosis suppressors, FerrDb: gene and evidence
Organism: Homo sapiens
Each line gives the evidence, then the gene.

Collectively, these results demonstrated that downregulated SDH could render ccRCC more resistant to ferroptosis together with reduced oxidative stress through impaired oxidative phosphorylation [SDHC inhibits Ferroptosis; deduced; PMID 35510387] -> SDHC
Collectively, these results demonstrated that downregulated SDH could render ccRCC more resistant to ferroptosis together with reduced oxidative stress through impaired oxidative phosphorylation [SDHD inhibits Ferroptosis; deduced; PMID 35510387] -> SDHD
RXRγ attenuates cerebral ischemia-reperfusion induced ferroptosis in neurons in mice through transcriptionally promoting the expression of GPX4 [RXRG promotes GPX4, GPX4 inhibits Ferroptosis; validated; PMID 35486208] -> RXRG
Silencing lncRNA SLC16A1-AS1 Induced Ferroptosis in Renal Cell Carcinoma Through miR-143-3p/SLC7A11 Signaling [SLC16A1-AS1 inhibits miR-143-3p, miR-143-3p inhibits SLC7A11, SLC7A11 inhibits Ferroptosis; validated; PMID 35167383] -> SLC16A1-AS1
Here, we show that knockdown of HULC increases ferroptosis and oxidative stress in liver cancer cells [HULC inhibits miR-3200-5p, miR-3200-5p inhibits ATF4, ATF4 inhibits Ferroptosis; validated; PMID 35615577] -> HULC
NOD1 activation protects against ferroptosis in macrophages [NOD1 promotes SLC40A1, SLC40A1 inhibits Ferroptosis, NOD1 promotes GPX4, GPX4 inhibits Ferroptosis, NOD1 promotes SPIC, SPIC inhibits Ferroptosis, NOD1 promotes HMOX1, HMOX1 inhibits Ferroptosis, NOD1 promotes COL1A1, COL1A1 inhibits Ferroptosis; validated; PMID 35247718] -> NOD1
Notch3 knockdown initiated ferroptosis in NSCLC cells by increasing reactive oxygen species (ROS) levels, lipid peroxidation, and Fe2+ levels, accompanied by downregulation of glutathione peroxidase 4 (GPX4) and peroxiredoxin6 (PRDX6) [NOTCH3 promotes GPX4, GPX4 inhibits Ferroptosis, NOTCH3 promotes PRDX6, PRDX6 inhibits Ferroptosis; validated; PMID 35258176] -> NOTCH3
Collectively, these results suggest that Selenop depletion induces decreases in Gpx4, and elevations in lipid hydroperoxide, and ferroptosis-like cell death, suggesting the substantial role of SELENOP expression for the maintenance of cellular antioxidative systems [SELENOP promotes GPX4, GPX4 inhibits Ferroptosis; deduced; PMID 35318102] -> SELENOP
ENO1 suppresses cancer cell ferroptosis by degrading the mRNA of iron regulatory protein 1 [ENO1 promotes CNOT6, CNOT6 inhibits IRP1, IRP1 promotes Mfrn1, Mfrn1 promotes Ferroptosis; validated; PMID 35121990] ENO1 deletion potentiates ferroptosis and decreases glycolysis in colorectal cancer cells via AKT/STAT3 signaling [ENO1 promotes (AKT/STAT3), (AKT/STAT3) inhibits Ferroptosis; validated; PMID 38414789] Silencing of ENO1 promotes the ferroptosis and autophagy in MDA-MB-231 cells [ENO1 promotes CST1, CST1 inhibits Ferroptosis; validated; PMID 39503165] -> ENO1
IDO1 induces T cells proliferation arrest and resistance to ferroptosis [IDO1 promotes NRF2, NRF2 promotes SLC7A11, SLC7A11 inhibits Ferroptosis; validated; PMID 35245456] -> IDO1
AQP4 Overexpression Reduces Transferrin Content and Neuronal Ferroptosis in the Brain Parenchyma of SAH Mice [AQP4 inhibits Ferroptosis; validated; PMID 35761873] -> AQP4
REST Inhibits Ferroptosis, Neuron Injury, and ROS Production and Accelerates Viability in Erastin-Induced LUHMES Cells [REST inhibits SP1, SP1 promotes ACSL4, ACSL4 promotes Ferroptosis; validated; PMID 35936219] -> REST
ATF6α induces ferroptotic resistance in PCa cells [ATF6 promotes PLA2G4A, PLA2G4A inhibits Ferroptosis; validated; PMID 35089606] -> ATF6
Functionally, BDNF-AS overexpression protected GC cells from ferroptosis and promoted the progression of GC and PM [BDNF-AS promotes WDR5, WDR5 inhibits FBXW7, FBXW7 promotes VDAC3 ubiquitination, VDAC3 ubiquitination promotes Ferroptosis; validated; PMID 35280682] -> BDNF-AS
Taken together, FGFR4 silencing suppressed xCT expression, induced lipid ROS accumulation, and caused ferroptosis [FGFR4 promotes GPX4, GPX4 inhibits Ferroptosis, FGFR4 promotes xCT, xCT inhibits Ferroptosis; validated; PMID 35466502] N6-methyladenosine regulated FGFR4 attenuates ferroptotic cell death in recalcitrant HER2-positive breast cancer [FGFR4 promotes SLC7A11, SLC7A11 inhibits Ferroptosis, FGFR4 promotes FPN1, FPN1 inhibits Ferroptosis, FGFR4 promotes GPX4, GPX4 inhibits Ferroptosis; validated; PMID 35562334] -> FGFR4
Therefore, we concluded that activation of A1AR and A2bAR increased GPX4 protein, and suppressed ferroptosis during ischemia-reperfusion [ADORA1 promotes GPX4, GPX4 inhibits Ferroptosis; validated; PMID 35653908] -> ADORA1
Therefore, we concluded that activation of A1AR and A2bAR increased GPX4 protein, and suppressed ferroptosis during ischemia-reperfusion [ADORA2B promotes GPX4, GPX4 inhibits Ferroptosis; validated; PMID 35653908] -> ADORA2B
CircCDK14 Promotes Tumor Progression and Resists Ferroptosis in Glioma by Regulating PDGFRA [CircCDK14 inhibits miR-3938, miR-3938 inhibits PDGFRA, PDGFRA promotes GPX4, GPX4 inhibits Ferroptosis, PDGFRA promotes SLC7A11, SLC7A11 inhibits Ferroptosis; validated; PMID 35002529] -> CircCDK14
PDGFRA expression is upregulated in glioma and negatively associated with ferroptosis [PDGFRA promotes GPX4, GPX4 inhibits Ferroptosis, PDGFRA promotes SLC7A11, SLC7A11 inhibits Ferroptosis; validated; PMID 35002529] -> PDGFRA
PCBP2 knockdown promotes ferroptosis in malignant mesothelioma [PCBP2 inhibits Ferroptosis; validated; PMID 35089637] -> PCBP2
Knockdown of circ-BGN induces ferroptosis [circ-BGN promotes SLC7A11, SLC7A11 inhibits Ferroptosis; validated; PMID 35234341] -> circ-BGN
CBSLR inhibition induces ferroptosis under hypoxic conditions [CBSLR inhibits ACSL4, ACSL4 promotes Ferroptosis; validated; PMID 35499052] -> CBSLR
STAT6 inhibits ferroptosis and alleviates acute lung injury via regulating P53/SLC7A11 pathway [STAT6 inhibits CBP, CBP promotes P53 acetylation, P53 acetylation inhibits SLC7A11, SLC7A11 inhibits Ferroptosis; validated; PMID 35668064] -> STAT6
AUF1 antagonizes ferroptosis by regulating NRF2 and ATF3 oppositely [HNRNPD promotes NRF2, NRF2 inhibits Ferroptosis, HNRNPD inhibits ATF3, ATF3 promotes Ferroptosis; validated; PMID 35391558] -> HNRNPD
ESR1 inhibits ionizing radiation-induced ferroptosis in breast cancer cells via the NEDD4L/CD71 pathway [ESR1 promotes NEDD4L, NEDD4L inhibits CD71 ,CD71 promotes Ferroptosis; validated; PMID 35613689] -> ESR1
